Organism: Homo sapiens
Source: ChEA3 tissue library, colon
Content: genes co-expressed with the factor in samples of this tissue

Co-expressed genes (300):
FOXD4L1 TP73 PAK6 EPOP CCNF NOC2L STIP1 ZIC2 CTU2 MCIDAS KPNA2 MPP3 BOP1 CBX2 EMC8 DHX30 CBARP YRDC RRP1B NME1 DNAAF3 PPAT UBE2O PRMT5 DHX37
LMNB2 NUP188 CDC20 CDCA4 POMGNT2 SLBP CDCA5 TMEM201 GUCA1B POLR3H KIF18B NMU RECQL4 TRIM28 GTPBP3 OTX1 CCT2 MEX3D HSP90AB1 RRP9 NPM3 FOXK2 WNT10B TEDC2 ELAC2
ALYREF POLR3G CCNP EXOSC9 RAC3 CPNE7 CDT1 LYG1 BIRC5 GTSE1 QSOX2 PDCD11 SNRPB SPINDOC MINAR1 CDCA8 CDCA2 PLAC8L1 JAG2 GEMIN4 UBE2S CBX8 KHSRPP1 CCNE1 PPAN-P2RY11
CDC25A SAPCD2 THOP1 NOP2 CCT8 TRAP1 PLK1 XPO5 UHRF1 PRDX1 ADGRL1 MCM2 ALOXE3 TGM1 ILF2 ABCF2 PAX9 TSSK5P UTP18 EIF4A3 PKMYT1 CILP2 ORC1 SHCBP1 H2AZ1
CHAF1A DDN CGB7 AOC2 BYSL PRPF4 CDK2 DBIL5P WDCP TWNK CCT3 BTG3 GPR3 C1QBP MCM3 RTN4R FOXD4L3 FGFRL1 SLC39A6 SNAPC4 SMG8 NUP93 RAD54L CAD MCM5
RPL22L1 MCMBP AHSA1 CCT4 WDR75 RTN4RL1 CDH24 ZMYND19 KIFC1 ULBP3 FAM241B ATP6V1E2 KIF2C UBFD1 TCP1 RUVBL2 PKN3 FSCN1 AIRIM PPRC1 EEF1A2 ELOVL3 DNMT1 WDR5 TERT
VARS1 RCC1 NCAPG KIF23 GAL MSLNL AC026954.6 ARHGAP39 CAMK2N2 RANGAP1 PLEKHN1 KHSRP PARP2 RPA1 MRTO4 PRC1 MCM10 DDX21 GEMIN5 POLR1B SSRP1 ABCE1 INTS2 PSMD12 RPUSD2
PA2G4 AEN RFWD3 XRCC6 MYBBP1A LRRC8E PBK NKX2-8 USP10 DHX9 NEIL2 EXO1 EIF2S1 UTP4 SOCS7 METAP2 RPF2 AMH MTHFD1L ATAD3A PWP2 TIMM44 KLHL17 ESPL1 ELFN2
NAT10 UNC5A NOC3L NKRF ARID3C SLC25A22 ERCC6L RRN3 RAD23B SLC3A2 BAIAP2 ERH IPO4 ABHD10 LARGE2 LYAR POLR1E KREMEN2 TACC3 RP11-460N20.7 NELFA LRIT3 MAD2L1 STIL GRWD1
WDR3 ARHGAP11A MAGEA2 WRAP73 PARP1 NR2C2AP SUPT16H LHX2 USP39 DUSP4 NOP14 LRRC39 MCM6 DEPDC1B LHB SENP3-EIF4A1 CCNB1 RACGAP1 H2AX MRM3 ACTR5 RBMXL2 PLD6 ETF1 EME1
RNPS1 TEAD4 EZH2 SLC4A2 KIF26A NCAPG2 RP11-472B18.1 GRPEL1 SKA3 NAA15 RTN4RL2 CD164L2 MAD2L2 FAM131C PINX1 KMT5A CCT7 SHISA8 FRMD5 SLC25A32 PCGF6 TCF3 GCAT EIF3I DPH2
CDK1 TICRR PERM1 TRMT112 DBNDD1 CHD5 TRIM37 CEP55 PGAM5 RP11-530A18.1 CDR2L CHRNA10 PGAM1 CCDC137 ENTR1 TYMS NXPH4 GCSH WDR43 PTBP1 TCOF1 PFKP NUP153 NOB1 MAFG

Transcription factor: FOXD4 (forkhead box D4)
